GO term: alpha-amylase activity
Species: Homo sapiens
Database: Gene Ontology annotations
Description: Catalysis of the endohydrolysis of (1->4)-alpha-D-glucosidic linkages in polysaccharides containing three or more alpha-(1->4)-linked D-glucose units.
Identifier: GO:0004556
Parent terms: is a amylase activity
Aspect: molecular function
Evidence codes: EXP inferred from experiment; IBA biological aspect of ancestor; IDA direct assay; IEA electronic annotation; ISS sequence or structural similarity; TAS traceable author statement

Genes annotated directly (5):
- AMY1C (amylase alpha 1C): enables, IDA PMID:12527308; IEA; IBA
- AMY1A (amylase alpha 1A): enables, IDA PMID:12527308; IEA; IBA
- AMY2A (amylase alpha 2A): enables, EXP PMID:10091666; IDA PMID:10769135; EXP PMID:11772019; EXP PMID:11914097; 4 more
- AMY2B (amylase alpha 2B): enables, IEA; IBA; ISS PMID:2401405
- AMY1B (amylase alpha 1B): enables, IDA PMID:12527308; IEA; IBA
